Organism: Homo sapiens
Source: Enrichr library Rummagene signatures
Set type: gene sets mined from supplementary tables of open-access papers
Resource: https://rummagene.com/

Labelled down (16):
DDIT3 E4F1 EGR4 FOXP3 GFI1B MSX1 MYOD1 NFE2L1 PAX8 RFX1 SPZ1 SRF STAT1 TCF3 TCF4 TNFRSF25

Set: PMC4496176-oncotarget-06-8687-s003.xls-breast Down-Regulated-00600 Sphingolipid Metabolism 24
Study: PMC4496176
